Cell type: tapetum, flower
Species: Oryza sativa
Database: Plant Cell Marker DataBase
Plant Ontology: PO:0025313
Tissue: flower

Markers, bulk rna-seq evidence (23):
- LOC_Os08g03682: PMID 19091874, 24798002
- LOC_Os09g32550
- LOC_Os03g59380
- LOC_Os09g35700
- LOC_Os08g38810
- LOC_Os04g39470
- LOC_Os01g49650
- LOC_Os03g18850
- LOC_Os08g43290
- LOC_Os09g36730
- LOC_Os03g07140: PMID 19091874, 21705642
- LOC_Os09g30320
- LOC_Os02g02820
- LOC_Os10g34360
- LOC_Os04g38480
- LOC_Os07g22850
- LOC_Os06g06980
- LOC_Os07g37090
- LOC_Os12g02310
- LOC_Os02g53200
- LOC_Os01g68870
- LOC_Os04g57490
- LOC_Os09g27620

Markers, experimental evidence (4):
- LOC4325164 (transcription factor TIP2-like): PMID 28769961
- LOC4330012 (very-long-chain aldehyde decarbonylase GL1-4-like): PMID 30237804
- LOC4333910 (PHD finger protein MALE MEIOCYTE DEATH 1): PMID 31021015
- TDR (transcription factor TDR-like): PMID 32391618
